HMGA2 knockdown
Homo sapiens, Enrichr library Enrichr Users Contributed Lists 2020

Set type: gene lists contributed by users
Resource: https://maayanlab.cloud/Enrichr

Genes (49):
- AFAP1L2 (actin filament associated protein 1 like 2)
- AHNAK2 (AHNAK nucleoprotein 2)
- ANGPTL4 (angiopoietin like 4)
- AXIN2 (axin 2)
- CD151 (CD151 molecule (Raph blood group))
- CD59 (CD59 molecule (CD59 blood group))
- CGB1 (chorionic gonadotropin subunit beta 1)
- CGB2 (chorionic gonadotropin subunit beta 2)
- CGB3 (chorionic gonadotropin subunit beta 3)
- CGB5 (chorionic gonadotropin subunit beta 5)
- CGB7 (chorionic gonadotropin subunit beta 7)
- CGB8 (chorionic gonadotropin subunit beta 8)
- CH25H (cholesterol 25-hydroxylase)
- CHST3 (carbohydrate sulfotransferase 3)
- CRIP2 (cysteine rich protein 2)
- CXCL1 (C-X-C motif chemokine ligand 1)
- CXCL2 (C-X-C motif chemokine ligand 2)
- CXCL3 (C-X-C motif chemokine ligand 3)
- DCLK1 (doublecortin like kinase 1)
- DENND6A (DENN domain containing 6A)
- EPHB2 (EPH receptor B2)
- FBXO28 (F-box protein 28)
- FERMT1 (FERM domain containing kindlin 1)
- IL1B (interleukin 1 beta)
- IL6 (interleukin 6)
- ISG15 (ISG15 ubiquitin like modifier)
- KYNU (kynureninase)
- LHB (luteinizing hormone subunit beta)
- MAFF (MAF bZIP transcription factor F)
- NFKBIA (NFKB inhibitor alpha)
- NREP (neuronal regeneration related protein)
- OAS2 (2'-5'-oligoadenylate synthetase 2)
- OASL (2'-5'-oligoadenylate synthetase like)
- PHLDB1 (pleckstrin homology like domain family B member 1)
- PIM3 (Pim-3 proto-oncogene, serine/threonine kinase)
- PLPP4 (phospholipid phosphatase 4)
- PMEPA1 (prostate transmembrane protein, androgen induced 1)
- PPP2R2C (protein phosphatase 2 regulatory subunit Bgamma)
- REEP6 (receptor accessory protein 6)
- RELB (RELB proto-oncogene, NF-kB subunit)
- RHOD (ras homolog family member D)
- SCG5 (secretogranin V)
- SERPINE1 (serpin family E member 1)
- TAX1BP3 (Tax1 binding protein 3)
- TGFBI (transforming growth factor beta induced)
- THBS1 (thrombospondin 1)
- TNFAIP3 (TNF alpha induced protein 3)
- TRAF1 (TNF receptor associated factor 1)
- VASN (vasorin)
